Set: Graft-vs-Host Disease
Species: Homo sapiens
Database: Enrichr library DisGeNET
Set type: genes associated with a disease
Resource: https://www.disgenet.org

Genes (225):
MARCHF7, ABO, ACACA, ALKBH1, ANGPT2, AP5M1, APC, ARHGAP24, ARHGAP45, ARHGEF2, ARMH1, ATN1, AURKA, B3GAT1, BCHE, BCL2A1, C5AR1, CABIN1, CAV1, CCDC54, CCL2, CCL5, CCL8, CCR5, CCR7,
CCR9, CD14, CD19, CD1A, CD27, CD33, CD34, CD3E, CD4, CD40, CD40LG, CD47, CD52, CD6, CD86, CDR3, CHI3L1, CHM, CSF2, CSF3, CTLA4, CTSH, CXCR3, DBA2, DDX3Y,
DERL1, DHX15, DNMT1, EBAG9, EBI3, EBNA1BP2, EGFR, FANCD2, FASLG, FCER1G, FCGR3A, FCGR3B, FGF7, FLT3, FLT3LG, FN1, FOSL2, FOXP3, FUT2, FXYD5, GAL, GCLC, GCLM, GEM, GLCCI1,
GNLY, GORASP1, GSTM1, GZMA, HLA-A, HLA-B, HLA-C, HLA-DOA, HLA-DPB1, HLA-DRB1, HLA-E, HLA-G, HP, HPSE, HSPA1A, HSPA1B, HSPA1L, HSPA4, ICAM1, ICOS, IFNA1, IFNA13, IFNG, IL10, IL10RB,
IL13, IL15, IL17A, IL17C, IL18, IL18R1, IL1A, IL1B, IL1R1, IL1RN, IL2, IL21, IL22, IL23R, IL26, IL2RA, IL2RG, IL33, IL4, IL5, IL6, IL7, IL7R, IL9, INPP5D,
ISG20, ITFG1, ITGAX, ITGB2, ITGB7, JAK2, JAK3, KAT5, KDM5D, KIR2DS1, KIR2DS3, KIR2DS5, KIR3DL1, KLRK1, KRT15, KRT20, LANCL1, LBR, LGALS1, LTB4R, LTBR, MADCAM1, MAPK1, METTL8, MGMT,
MIP, MIR100, MIR146A, MIR30A, MS4A1, MTHFR, NAMPT, NCAM1, NOD2, NPM1, NR3C1, NR5A2, NT5C1A, ORAI1, P2RX5, P2RX7, P2RY2, PECAM1, PPP1R2C, PRF1, PSMD7, PTAFR, PTPRC, RABEPK, RAG2,
RBM45, REG3A, RELA, RPSA, S100A7, S100A8, S100A9, SCT, SELL, SPA17, SPN, SPP1, SPTBN1, SRY, ST2, STAT1, STAT3, STC1, SUFU, SYT1, TFF3, TGFB1, THBD, TIPRL, TLR4,
TLR5, TNF, TNFRSF12A, TNFRSF1A, TNFRSF1B, TNFSF10, TNFSF13B, TNFSF14, TP53, TP63, TP73, TRBV20OR9-2, TRDV1, TRPC4, TSSK1B, TWIST1, TYMP, TYMS, UGT2B17, VCAM1, VDR, VEGFA, WNK1, ZNF14, ZNF419
